# Orotic Acid

Organism: Homo sapiens
Source: Harmonizome dataset CTD Gene-Chemical Interactions
Set type: chemical
Association: gene-chemical associations by manual literature curation
Measurement: association by literature curation

Genes (11):
AKT1, EDN1, INS, NOS3, PIK3CA, PPARA, PRKAA1, RPS6KB1, RPTOR, RXRA, STK11

Link: http://ctdbase.org/detail.go?type=chem&acc=D009963
